pulmonary valve stenosis
Homo sapiens, Harmonizome dataset DISEASES Text-mining Gene-Disease Association Evidence Scores

Set type: disease
Association: gene-disease associations from automated text-mining of biomedical literature
Measurement: association by text-mining

Genes (118):
- PTPN11 (protein tyrosine phosphatase non-receptor type 11)
- SOS1 (SOS Ras/Rac guanine nucleotide exchange factor 1)
- JAG1 (jagged canonical Notch ligand 1)
- SLC35B2 (solute carrier family 35 member B2)
- TBX1 (T-box transcription factor 1)
- GATA4 (GATA binding protein 4)
- MAP2K2 (mitogen-activated protein kinase kinase 2)
- SHOC2 (SHOC2 leucine rich repeat scaffold protein)
- PDLIM1 (PDZ and LIM domain 1)
- COL5A3 (collagen type V alpha 3 chain)
- ELN (elastin)
- MAP2K1 (mitogen-activated protein kinase kinase 1)
- HIRA (histone cell cycle regulator)
- CLTCL1 (clathrin heavy chain like 1)
- TBX5 (T-box transcription factor 5)
- BLVRA (biliverdin reductase A)
- C1D (C1D nuclear receptor corepressor)
- ZNF74 (zinc finger protein 74)
- HRAS (HRas proto-oncogene, GTPase)
- KLF10 (KLF transcription factor 10)
- NOTCH1 (notch receptor 1)
- MECOM (MDS1 and EVI1 complex locus)
- NFATC4 (nuclear factor of activated T cells 4)
- ACKR3 (atypical chemokine receptor 3)
- EHD1 (EH domain containing 1)
- HAND2 (heart and neural crest derivatives expressed 2)
- RFX6 (regulatory factor X6)
- PTER (phosphotriesterase related)
- NF1 (neurofibromin 1)
- LEFTY1 (left-right determination factor 1)
- CROCC (ciliary rootlet coiled-coil, rootletin)
- SLN (sarcolipin)
- MYL12B (myosin light chain 12B)
- GIN1 (gypsy retrotransposon integrase 1)
- GAB1 (GRB2 associated binding protein 1)
- CNTN3 (contactin 3)
- CNTN4 (contactin 4)
- MSX2 (msh homeobox 2)
- ZFPM2 (zinc finger protein, FOG family member 2)
- IGLV5-48 (immunoglobulin lambda variable 5-48 (non-functional))
- COL5A2 (collagen type V alpha 2 chain)
- ADD3 (adducin 3)
- GGCX (gamma-glutamyl carboxylase)
- HAND1 (heart and neural crest derivatives expressed 1)
- CITED2 (Cbp/p300 interacting transactivator with ED-rich tail 2)
- KLHL17 (kelch like family member 17)
- PTF1A (pancreas associated transcription factor 1a)
- LEMD3 (LEM domain containing 3)
- PTCH2 (patched 2)
- SPRED1 (sprouty related EVH1 domain containing 1)
- CLIC1 (CLIC family member 1)
- RERE (arginine-glutamic acid dipeptide repeats)
- INSC (INSC spindle orientation adaptor protein)
- COL5A1 (collagen type V alpha 1 chain)
- SLC50A1 (solute carrier family 50 member 1)
- SRC (SRC proto-oncogene, non-receptor tyrosine kinase)
- CXCL6 (C-X-C motif chemokine ligand 6)
- TNXB (tenascin XB)
- TNXA (tenascin XA (pseudogene))
- PIK3R1 (phosphoinositide-3-kinase regulatory subunit 1)
- TBX3 (T-box transcription factor 3)
- DHDH (dihydrodiol dehydrogenase)
- BCO1 (beta-carotene oxygenase 1)
- FMN1 (formin 1)
- COL6A2 (collagen type VI alpha 2 chain)
- VKORC1 (vitamin K epoxide reductase complex subunit 1)
- HEY2 (hes related family bHLH transcription factor with YRPW motif 2)
- BRAF (B-Raf proto-oncogene, serine/threonine kinase)
- GRHL1 (grainyhead like transcription factor 1)
- PRB3 (proline rich protein BstNI subfamily 3)
- KCNA5 (potassium voltage-gated channel subfamily A member 5)
- GRB2 (growth factor receptor bound protein 2)
- CMA1 (chymase 1)
- MPIG6B (megakaryocyte and platelet inhibitory receptor G6b)
- CYGB (cytoglobin)
- FMOD (fibromodulin)
- NKX2-5 (NK2 homeobox 5)
- GATA6 (GATA binding protein 6)
- NPPA (natriuretic peptide A)
- PMM2 (phosphomannomutase 2)
- STAB2 (stabilin 2)
- MTHFR (methylenetetrahydrofolate reductase)
- REN (renin)
- DKK3 (dickkopf Wnt signaling pathway inhibitor 3)
- IGFBP3 (insulin like growth factor binding protein 3)
- JAG2 (jagged canonical Notch ligand 2)
- KCNJ2 (potassium inwardly rectifying channel subfamily J member 2)
- BMPR1A (bone morphogenetic protein receptor type 1A)
- SFRP2 (secreted frizzled related protein 2)
- ANXA7 (annexin A7)
- CYP2C8 (cytochrome P450 family 2 subfamily C member 8)
- WIPF2 (WAS/WASL interacting protein family member 2)
- SLC25A16 (solute carrier family 25 member 16)
- CXCL16 (C-X-C motif chemokine ligand 16)
- MGP (matrix Gla protein)
- SULT2B1 (sulfotransferase family 2B member 1)
- PLIN1 (perilipin 1)
- RER1 (retention in endoplasmic reticulum sorting receptor 1)
- BANF1 (barrier to autointegration nuclear assembly factor 1)
- RYR2 (ryanodine receptor 2)
- FOXC1 (forkhead box C1)
- CYLD (CYLD lysine 63 deubiquitinase)
- VWF (von Willebrand factor)
- NRAS (NRAS proto-oncogene, GTPase)
- ADAMTS4 (ADAM metallopeptidase with thrombospondin type 1 motif 4)
- POR (cytochrome p450 oxidoreductase)
- COL3A1 (collagen type III alpha 1 chain)
- SERPINB6 (serpin family B member 6)
- PAFAH1B1 (platelet activating factor acetylhydrolase 1b regulatory subunit 1)
- MSX1 (msh homeobox 1)
- PTCH1 (patched 1)
- LUM (lumican)
- ADO (2-aminoethanethiol dioxygenase)
- KRAS (KRas proto-oncogene, GTPase)
- NFATC1 (nuclear factor of activated T cells 1)
- EPHA2 (EPH receptor A2)
- CX3CL1 (C-X3-C motif chemokine ligand 1)
- TNNI3 (troponin I3, cardiac type)
